Organism: Gallus gallus
Source: Gene Ontology annotations
Aspect: biological process
Evidence codes: IBA biological aspect of ancestor; IEA electronic annotation

Genes annotated directly (3):
- DPEP1 (dipeptidase 1): involved in, IEA
- CNDP2 (CNDP dipeptidase 2 (metallopeptidase M20 family)): involved in, IEA
- GGT2 (gamma-glutamyltransferase 2): involved in, IEA

Genes annotated directly: involved in, IEA; IBA (4):
CHAC1, CHAC2, GGT5, GGT7

GO term: glutathione catabolic process
The chemical reactions and pathways resulting in the breakdown of glutathione, the tripeptide glutamylcysteinylglycine, which acts as a coenzyme for some enzymes and as an antioxidant in the protection of sulfhydryl groups in enzymes and other proteins.
Identifier: GO:0006751
Synonyms: glutathione breakdown; glutathione catabolism; glutathione degradation
Parent terms: is a glutathione metabolic process; is a modified amino acid catabolic process; is a sulfur compound catabolic process
